Organism: Pseudomonas aeruginosa PAO1
Source: Gene Ontology annotations
Aspect: molecular function
Evidence codes: IBA biological aspect of ancestor; IEA electronic annotation

Genes annotated directly (1):
- rlmD: enables, IBA; IEA

GO term: rRNA (uridine-C5-)-methyltransferase activity
Catalysis of the reaction: S-adenosyl-L-methionine + rRNA = S-adenosyl-L-homocysteine + rRNA containing C5-methyluridine.
Identifier: GO:0070041
Parent terms: is a C-methyltransferase activity; is a rRNA (uridine) methyltransferase activity
